# GOBP_SKELETAL_SYSTEM_MORPHOGENESIS

Organism: Homo sapiens
Source: MSigDB 2026.2.Hs, GO biological process

skeletal system morphogenesis

Members (106):
- ACTN3 (actinin alpha 3)
- ALX1 (ALX homeobox 1)
- ANKRD11 (ankyrin repeat domain 11)
- ATF2 (activating transcription factor 2)
- ATG9A (autophagy related 9A)
- ATG9B (autophagy related 9B)
- BMP1 (bone morphogenetic protein 1)
- BMP4 (bone morphogenetic protein 4)
- BMPR1B (bone morphogenetic protein receptor type 1B)
- BMPR2 (bone morphogenetic protein receptor type 2)
- CER1 (cerberus 1, DAN family BMP antagonist)
- COL11A1 (collagen type XI alpha 1 chain)
- COL11A2 (collagen type XI alpha 2 chain)
- COL13A1 (collagen type XIII alpha 1 chain)
- COL28A1 (collagen type XXVIII alpha 1 chain)
- COL2A1 (collagen type II alpha 1 chain)
- COL3A1 (collagen type III alpha 1 chain)
- COL5A1 (collagen type V alpha 1 chain)
- COL5A3 (collagen type V alpha 3 chain)
- CTDSPL2 (CTD small phosphatase like 2)
- CTNNB1 (catenin beta 1)
- CYP26B1 (cytochrome P450 family 26 subfamily B member 1)
- DCANP1 (dendritic cell associated nuclear protein 1)
- DLX5 (distal-less homeobox 5)
- DSCAML1 (DS cell adhesion molecule like 1)
- DYNC2I1 (dynein 2 intermediate chain 1)
- EIF4A3 (eukaryotic translation initiation factor 4A3)
- FBN2 (fibrillin 2)
- FGFR1 (fibroblast growth factor receptor 1)
- FGFR2 (fibroblast growth factor receptor 2)
- FGFR3 (fibroblast growth factor receptor 3)
- FOXC1 (forkhead box C1)
- FREM1 (FRAS1 related extracellular matrix 1)
- FUZ (fuzzy planar cell polarity protein)
- GHR (growth hormone receptor)
- GREM1 (gremlin 1, DAN family BMP antagonist)
- HHIP (hedgehog interacting protein)
- HOXA1 (homeobox A1)
- HOXA11 (homeobox A11)
- HOXA3 (homeobox A3)
- HOXA4 (homeobox A4)
- HOXA9 (homeobox A9)
- HOXB3 (homeobox B3)
- HOXB4 (homeobox B4)
- HOXB9 (homeobox B9)
- HOXC11 (homeobox C11)
- HOXC4 (homeobox C4)
- HOXC9 (homeobox C9)
- HOXD11 (homeobox D11)
- HOXD3 (homeobox D3)
- HOXD4 (homeobox D4)
- HOXD9 (homeobox D9)
- IFITM5 (interferon induced transmembrane protein 5)
- INPPL1 (inositol polyphosphate phosphatase like 1)
- IRX5 (iroquois homeobox 5)
- LAMA5 (laminin subunit alpha 5)
- LHX1 (LIM homeobox 1)
- LRP5 (LDL receptor related protein 5)
- LTF (lactotransferrin)
- MEF2C (myocyte enhancer factor 2C)
- MEGF8 (multiple EGF like domains 8)
- MGP (matrix Gla protein)
- MMP13 (matrix metallopeptidase 13)
- MSX2 (msh homeobox 2)
- MTHFD1 (methylenetetrahydrofolate dehydrogenase, cyclohydrolase and formyltetrahydrofolate synthetase 1)
- MTHFD1L (methylenetetrahydrofolate dehydrogenase (NADP+ dependent) 1 like)
- NEUROG1 (neurogenin 1)
- NIPBL (NIPBL cohesin loading factor)
- NOG (noggin)
- NPPC (natriuretic peptide C)
- NPR2 (natriuretic peptide receptor 2)
- OSR1 (odd-skipped related transcription factor 1)
- OSR2 (odd-skipped related transciption factor 2)
- OTOR (otoraplin)
- PDGFRA (platelet derived growth factor receptor alpha)
- PHOSPHO1 (phosphoethanolamine/phosphocholine phosphatase 1)
- POR (cytochrome p450 oxidoreductase)
- RAB23 (RAB23, member RAS oncogene family)
- RAB33B (RAB33B, member RAS oncogene family)
- RARG (retinoic acid receptor gamma)
- RFLNA (refilin A)
- RFLNB (refilin B)
- SCX (scleraxis bHLH transcription factor)
- SFRP4 (secreted frizzled related protein 4)
- SH3PXD2B (SH3 and PX domains 2B)
- SIX1 (SIX homeobox 1)
- SKI (SKI proto-oncogene)
- SOX11 (SRY-box transcription factor 11)
- SOX5 (SRY-box transcription factor 5)
- SOX6 (SRY-box transcription factor 6)
- SOX9 (SRY-box transcription factor 9)
- SPEF2 (sperm flagellar and cilia associated 2)
- STC1 (stanniocalcin 1)
- TBX1 (T-box transcription factor 1)
- TBX4 (T-box transcription factor 4)
- TFAP2A (transcription factor AP-2 alpha)
- TGFB1 (transforming growth factor beta 1)
- TGFBR1 (transforming growth factor beta receptor 1)
- TGFBR2 (transforming growth factor beta receptor 2)
- TIFAB (TIFA inhibitor)
- TMEM119 (transmembrane protein 119)
- TRPV4 (transient receptor potential cation channel subfamily V member 4)
- TSKU (tsukushi, small leucine rich proteoglycan)
- TWIST1 (twist family bHLH transcription factor 1)
- WNT7A (Wnt family member 7A)
- WWOX (WW domain containing oxidoreductase)

Exact source: GO:0048705
